Organism: Homo sapiens
Source: Harmonizome
Chemical-gene interactions curated from literature

Terphenyl Compounds: NR1I2, NR1I3
4,5-dimethoxy-2-nitrobenzyl-8-bromo-cAMP: AHR, PDE2A, TNF
NVP ADW742: AKT1, IGF1, IGF1R, MTOR, VEGFA
Flurazepam: GABRA1, GABRB2, TRH, TRHR
migalastat: GLA
emamectin benzoate: NTS
Nedocromil: TAC1
estriol 3-glucuronide: KL
dexchlorpheniramine: SLC22A2
  A chlorphenamine that has formula C16H19ClN2. (Chemical Entities of Biological Interest Ontology, CHEBI_4464)
Methylprednisolone Hemisuccinate: CES2
rifapentine: AADAC, ABCB11
SNX 482: CACNA1E
Organoplatinum Compounds: CASP3, EPO
  A compound containing at least one carbon-platinum bond. (Chemical Entities of Biological Interest Ontology, CHEBI_51190)
eptifibatide: CD40LG, CRP, F2, IL6
PFL protocol: TP53
raspberry ketone: AR
  A ketone that is 4-phenylbutan-2-one in which the phenyl ring is substituted at position 4 by a hydroxy group. It is found in a variety of fruits including raspberries, blackberries and cranberries, and is used in perfumery and cosmetics. (Chemical Entities of Biological Interest Ontology, CHEBI_68656)
estropipate: CYP2C9
TDP 665759: MDM2, TP53
Didanosine: ALB, HFE, SLC29A3
  A purine 2',3'-dideoxyribonucleoside that is inosine in which the hydroxy groups at both the 2' and the 3' positions on the sugar moiety have been replaced by hydrogen. (Chemical Entities of Biological Interest Ontology, CHEBI_490877)
androstane-3,17-diol glucuronide: SRD5A2, UGT2B15
benzothiazole: AHR
  An organic heterobicyclic compound that is a fusion product between benzene and thiazole. The parent of the class of benzothiazoles. (Chemical Entities of Biological Interest Ontology, CHEBI_45993)
vardenafil: PDE5A
  The sulfonamide resulting from formal condensation of the sulfo group of 4-ethoxy-3-(5-methyl-7-propylimidazo[5,1-f][1,2,4]triazin-4(1H)-one-2-yl)benzenesulfonic acid and the secondary amino group of 4-ethylpiperazine. (Chemical Entities of Biological Interest Ontology, CHEBI_46295)
hexabromodiphenyl ether 154: AHR, AR, CYP1A1
2-hydroxyethyl disulfide: TP53, XRCC5, XRCC6
Purine Nucleosides: SLC28A2
Vinca Alkaloids: ABCB1, MAP4
1-((5-chloro-1H-indol-2-yl)carbonyl)-4-methylpiperazine: HRH4
m-trifluoromethyl-diphenyl diselenide: CAT
Molybdenum: PRL, SLC13A4
  A chromium group element atom that has formula Mo. (Chemical Entities of Biological Interest Ontology, CHEBI_28685)
kallidin, des-Arg(10)-: BDKRB1, IL1B, IL1RN, TNF

Collection: CTD Gene-Chemical Interactions
